GO term: immunoglobulin receptor binding
Species: Sus scrofa
Database: Gene Ontology annotations
Description: Binding to one or more specific sites on an immunoglobulin receptor molecule.
Identifier: GO:0034987
Parent terms: is a signaling receptor binding
Child terms with annotated genes: Fc-gamma receptor I complex binding (1)
Aspect: molecular function
Evidence codes: IBA biological aspect of ancestor; IEA electronic annotation

Genes annotated directly (3):
- A0A286ZJZ7: enables, IBA; IEA
- IGHM: contributes to, IEA | enables, IBA
- JCHAIN (joining chain of multimeric IgA and IgM): contributes to, IBA; IEA

Genes annotated directly: enables, IBA (5):
A0A286ZJL9 A0A5G2QXT5 A0A8W4F8U6 A0A8W4FC15 A0A8W4FJA1

Genes annotated directly: enables, IEA (4):
- ADAM15 (ADAM metallopeptidase domain 15)
- ADAM8 (ADAM metallopeptidase domain 8)
- FES (FES proto-oncogene, tyrosine kinase)
- FGR (FGR proto-oncogene, Src family tyrosine kinase)
